Organism: Homo sapiens
Source: DisGeNET, all sources
Class: Finding

Score 0.1 to 0.3 (17):
ACTB, ACTG1, EDN3, EDNRB, GJB2, GNAQ, KIT, KITLG, MITF, PAX3, PTCH1, PTEN, SNAI2, SOX10, ELP1, EFTUD2, ADGRV1

Disease: Heterochromia iridis
UMLS: C0423318
